Organism: Homo sapiens
Source: ChEA3 tissue library, cervix
Content: genes co-expressed with the factor in samples of this tissue

Co-expressed genes (300):
SLC9A3, KCTD13, KATNIP, SETD1B, CRAMP1, SGSM2, ALDH3B1, PRDM11, MAN2A2, EDC4, GRAMD1A, LTBP4, RP11-274B21.3, TBC1D3B, SRCAP, SIN3B, MAU2, SLC16A8, RAI1, SOX13, CTB-75G16.1, WASH7P, ZBTB45, NFATC2IP, POLR3E,
CUL9, KCTD15, ATXN2L, SETD1A, KAT2A, ZNF316, ZNF592, SIX5, FOXK2, MTA1, GOLGA2P7, TEN1-CDK3, HGS, KRT8P33, ULK1, ILF3, CTNS, RPL13P12, SYVN1, MLLT6, ASPDH, RP11-384K6.6, ADCY6, FBXW8, GRID1,
GUSB, PHKG2, CHKA, SPPL2B, PTPN23, AKAP1, ZFP41, CSNK1D, PHF12, PDPK2P, ARRDC2, SVIL, MAPK15, SUV39H1, RBP5, LMNTD2, CLUH, NEURL4, CNNM3, MED12, XYLT2, GAA, SKOR1, DHX37, ITPR3,
RNF44, CDAN1, NUMA1, CCDC120, D2HGDH, GHDC, SLC19A1, SLC16A13, TNK2, CLCN7, TAOK2, PHF8, TBC1D3L, MC1R, PRMT2IP, RAP1GAP2, ADGRE5, LZTS2, PRR12, CAMKK1, PCBP4, SCAP, AGAP3, INPPL1, SLX1A,
LRP5, GAL3ST2, CROCC, NPIPB3, ZSWIM9, CPNE7, CENPT, ARHGAP39, TAF1, RALGDS, TBC1D9B, PPAN-P2RY11, KCNC4, ANKFY1, AP1G2, SLC12A4, WDR81, HAUS5, SLX1B, SEZ6L2, TGFBR3L, KCND1, SORBS3, LIMD1, MAGEB17,
RIPOR1, FBXO31, MAZ, PELP1, C15orf62, CSPG4, LRP4, MADD, ANKS1A, CAD, SCARB1, SCNN1D, PABPC4, HLA-K, UNC93B1, ZNF783, CLSTN3, PPP1R9B, TMEM259, RP11-5A19.5, GLIS2, GRIPAP1, VPS51, MGRN1, GNMT,
JMJD8, TRIM25, CLUHP3, FOXC1, INTS3, ZBTB46, UBE2O, DHH, E2F4, SYNM, RPAP1, SUN2, ATP13A1, NPEPL1, TJAP1, SIM2, CICP14, TRIM56, PKD1P6, HSD17B1P1, PYY, FLNB, GSE1, TRAK1, JRK,
FAM86DP, MZF1, MICD, COL4A5, TMEM44, PTCH1, AC138969.4, AC234582.2, SPNS1, RP11-551L14.7, MANEAL, ZNF205, BCR, ZBTB12, RBM19, IVD, GFER, MMP23B, NPIPB5, MYBBP1A, PFAS, ZMIZ2, EHMT2, RBPMS, DAZAP1,
DEPTOR, PPRC1, NOP53, MAPK8IP3, RP11-22B23.2, KCNK15, WIZ, TBC1D25, RUSF1, ZBED3, AMPD2, MAP3K10, DNM2, YPEL3, IL33R, CAP2P1, CARHSP1, PRICKLE3, CKS1BP3, DNAJC4, DND1P1, QTRT1, HOXB6, AMBRA1, SEMA3B,
TMEM63A, CICP16, DLGAP4, FBRSL1, MMP24OS, SLC46A1, DOT1L, IFT140, PICK1, STC2, ZNF839, PELI3, FTCD, NBEAL2, ALG1L9P, MSLN, AL589743.1, MCRIP2P1, ZNF335, MEF2D, TEPSIN, NFRKB, HSD11B2, TRIM65, SLC8B1,
IGHMBP2, RP11-723O4.3, ANKMY1, MAN2C1, FAM86C1P, GTPBP3, RP4-583P15.15, P4HTM, BTBD2, MYO15B, VPS52, ACTG1P3, TPSP2, RNF208, ANO8, GRIK5, MAML1, PYY2, NPHP4, ARHGAP45, SLC68A1, AGAP6, WDR13, EP400, RBM38,
TMEM184A, BMP8A, RBM10, HDAC7, IDUA, MOV10, RNF40, CTD-2318O12.1, PITPNM2, MRTFB, MZT2A, SLC27A3, HSF4, SLC35H1, SPRN, CFB, CAMTA2, RPRML, RP11-551L14.8, FURIN, FNDC8, ENGASE, CH17-431G21.1, RHBDF1, TCF7L2

Transcription factor: MNT (MAX network transcriptional repressor)
